Set: GOBP_POSITIVE_REGULATION_OF_ANTIMICROBIAL_HUMORAL_RESPONSE
Species: Mus musculus
Database: MSigDB 2026.2.Mm, GO biological process
Description: positive regulation of antimicrobial humoral response
Exact source: GO:0002760

Members (7):
Acod1 Camp Il17a Il17f Klk7 Nod2 Pgc
